future hindbrain roof plate
Mus musculus, Alliance of Genome Resources curated wild-type expression

Identifier: EMAPA:35367
Parent terms: is a future brain roof plate; part of future hindbrain
Aspect: anatomical structure

Genes expressed here (23):
- Alcam (activated leukocyte cell adhesion molecule): (TS15, RNA in situ) PMID:17409743
- Dmd (dystrophin, muscular dystrophy): (TS15, knock-in reporter) PMID:9626497
- Efhc1 (EF-hand domain (C-terminal) containing 1): (TS16, immunohistochemistry) PMID:18164683
- Zic2 (zinc finger protein of the cerebellum 2): (TS15, RNA in situ) PMID:29391420
- Wnt1 (WNT family member 1): (TS15, RNA in situ) PMID:14507778
- Dab2 (disabled 2, mitogen-responsive phosphoprotein): (TS15, immunohistochemistry) PMID:18680569
- Fam181b (family with sequence similarity 181, member B): (TS14, RNA in situ) PMID:26407640; (TS15, RNA in situ) PMID:26407640; 1 more
- Mtcl1 (microtubule crosslinking factor 1): (TS15, RNA in situ) PMID:14613977
- Mir449a (microRNA 449a): (TS14, RNA in situ) PMID:19056356
- Rspo1 (R-spondin 1): (TS15, RNA in situ) PMID:17035101; (TS14, RNA in situ) PMID:14732490; 1 more
- Wnt7b (WNT family member 7B): (TS15, RNA in situ) PMID:8275860
- Slit2 (slit guidance ligand 2): (TS15, RNA in situ) PMID:10349621
- Tgif1 (TGFB-induced factor homeobox 1): (TS15, RNA in situ) PMID:29391420
- Mafb (MAF bZIP transcription factor B): (TS16, immunohistochemistry) PMID:10693804
- Msx2 (msh homeobox 2): (TS15, RNA in situ) PMID:11807035
- Lmx1a (LIM homeobox transcription factor 1 alpha): (TS15, RNA in situ) PMID:20498066
- Cd44 (CD44 antigen): (TS15, immunohistochemistry) PMID:7507029
- Timeless (timeless circadian clock 1): (TS16, immunohistochemistry) PMID:12950082
- Msx3 (msh homeobox 3): (TS15, RNA in situ) PMID:8861099
- Arhgef10 (Rho guanine nucleotide exchange factor 10): (TS15, RNA in situ) PMID:14508709
- Pdgfra (platelet derived growth factor receptor, alpha polypeptide): (TS16, RNA in situ) PMID:1322269
- Ezr (ezrin): (TS15, RNA in situ) PMID:15465499
- Hcn4 (hyperpolarization-activated, cyclic nucleotide-gated K+ 4): (TS16, RNA in situ) PMID:14643687
